Organism: Homo sapiens
Source: HGNC gene groups

Members (8):
AMDHD1 CRMP1 DPYS DPYSL2 DPYSL3 DPYSL4 DPYSL5 GDA

Gene group: M38 metallopeptidases
References: PMID:24011394, PMID:34190533.
Identifier: HGNC group 1446
